Gene set: Leptin signaling
Species: Homo sapiens
Database: Harmonizome dataset WikiPathways Pathways 2024
Link: https://www.wikipathways.org/pathways/WP2034.html
Set type: pathway
Association: protein-pathway associations from curated pathways
Measurement: association by literature curation

Genes (71):
- PRKAA1 (protein kinase AMP-activated catalytic subunit alpha 1)
- PIK3R2 (phosphoinositide-3-kinase regulatory subunit 2)
- GSK3B (glycogen synthase kinase 3 beta)
- RPS6 (ribosomal protein S6)
- STAT1 (signal transducer and activator of transcription 1)
- MAPK3 (mitogen-activated protein kinase 3)
- ACACA (acetyl-CoA carboxylase alpha)
- IKBKG (inhibitor of nuclear factor kappa B kinase regulatory subunit gamma)
- MAPK1 (mitogen-activated protein kinase 1)
- SH2B1 (SH2B adaptor protein 1)
- ELK1 (ETS transcription factor ELK1)
- BAD (BCL2 associated agonist of cell death)
- CISH (cytokine inducible SH2 containing protein)
- FYN (FYN proto-oncogene, Src family tyrosine kinase)
- GRB2 (growth factor receptor bound protein 2)
- PTPN11 (protein tyrosine phosphatase non-receptor type 11)
- RELA (RELA proto-oncogene, NF-kB subunit)
- SRC (SRC proto-oncogene, non-receptor tyrosine kinase)
- NFKB1 (nuclear factor kappa B subunit 1)
- ROCK2 (Rho associated coiled-coil containing protein kinase 2)
- KPNA4 (karyopherin subunit alpha 4)
- ESR1 (estrogen receptor 1)
- LEP (leptin)
- RHOA (ras homolog family member A)
- JAK2 (Janus kinase 2)
- RAF1 (Raf-1 proto-oncogene, serine/threonine kinase)
- CFL2 (cofilin 2)
- CDC42 (cell division cycle 42)
- SOS1 (SOS Ras/Rac guanine nucleotide exchange factor 1)
- PTPN1 (protein tyrosine phosphatase non-receptor type 1)
- RPS6KB1 (ribosomal protein S6 kinase B1)
- RAC1 (Rac family small GTPase 1)
- KHDRBS1 (KH RNA binding domain containing, signal transduction associated 1)
- LEPR (leptin receptor)
- SHC1 (SHC adaptor protein 1)
- NCOA1 (nuclear receptor coactivator 1)
- PIK3R1 (phosphoinositide-3-kinase regulatory subunit 1)
- NOS3 (nitric oxide synthase 3)
- PTEN (phosphatase and tensin homolog)
- CHUK (component of inhibitor of nuclear factor kappa B kinase complex)
- SOCS2 (suppressor of cytokine signaling 2)
- SOCS7 (suppressor of cytokine signaling 7)
- MAPK14 (mitogen-activated protein kinase 14)
- ERBB2 (erb-b2 receptor tyrosine kinase 2)
- JAK1 (Janus kinase 1)
- CREB1 (cAMP responsive element binding protein 1)
- PLCG2 (phospholipase C gamma 2)
- STAT5B (signal transducer and activator of transcription 5B)
- FOXO1 (forkhead box O1)
- PLCG1 (phospholipase C gamma 1)
- ROCK1 (Rho associated coiled-coil containing protein kinase 1)
- MAP2K1 (mitogen-activated protein kinase kinase 1)
- MAPK8 (mitogen-activated protein kinase 8)
- MAP2K2 (mitogen-activated protein kinase kinase 2)
- IKBKB (inhibitor of nuclear factor kappa B kinase subunit beta)
- PRKAA2 (protein kinase AMP-activated catalytic subunit alpha 2)
- ACACB (acetyl-CoA carboxylase beta)
- SOCS3 (suppressor of cytokine signaling 3)
- PTK2 (protein tyrosine kinase 2)
- REL (REL proto-oncogene, NF-kB subunit)
- AKT1 (AKT serine/threonine kinase 1)
- GSK3A (glycogen synthase kinase 3 alpha)
- STAT3 (signal transducer and activator of transcription 3)
- HRAS (HRas proto-oncogene, GTPase)
- RPS6KA1 (ribosomal protein S6 kinase A1)
- SP1 (Sp1 transcription factor)
- IRS1 (insulin receptor substrate 1)
- EIF4EBP1 (eukaryotic translation initiation factor 4E binding protein 1)
- PDE3B (phosphodiesterase 3B)
- EIF4E (eukaryotic translation initiation factor 4E)
- MTOR (mechanistic target of rapamycin kinase)
